microRNA set: Pgam5
Species: Mus musculus
Database: miEAA, miRTarBase mature

microRNAs (2):
mmu-miR-26a-5p mmu-miR-30e-5p
